microRNA set: Adenovirus infection
Species: Homo sapiens
Database: miEAA, MNDR precursor

microRNAs (72):
- hsa-let-7e
- hsa-mir-101-1
- hsa-mir-101-2
- hsa-mir-1180
- hsa-mir-1184-1
- hsa-mir-1246
- hsa-mir-1247
- hsa-mir-125b-1
- hsa-mir-125b-2
- hsa-mir-1302-1
- hsa-mir-1302-2
- hsa-mir-1302-3
- hsa-mir-1302-4
- hsa-mir-1302-5
- hsa-mir-1302-6
- hsa-mir-1302-7
- hsa-mir-1302-8
- hsa-mir-146b
- hsa-mir-148a
- hsa-mir-148b
- hsa-mir-150
- hsa-mir-17
- hsa-mir-181b-1
- hsa-mir-181b-2
- hsa-mir-18a
- hsa-mir-18b
- hsa-mir-191
- hsa-mir-196b
- hsa-mir-1972-1
- hsa-mir-19b-1
- hsa-mir-19b-2
- hsa-mir-210
- hsa-mir-219a-1
- hsa-mir-25
- hsa-mir-26b
- hsa-mir-27a
- hsa-mir-27b
- hsa-mir-30a
- hsa-mir-30b
- hsa-mir-30c-1
- hsa-mir-30c-2
- hsa-mir-320c-2
- hsa-mir-324
- hsa-mir-328
- hsa-mir-338
- hsa-mir-33a
- hsa-mir-342
- hsa-mir-345
- hsa-mir-34a
- hsa-mir-362
- hsa-mir-374b
- hsa-mir-378a
- hsa-mir-421
- hsa-mir-433
- hsa-mir-452
- hsa-mir-454
- hsa-mir-505
- hsa-mir-519a-1
- hsa-mir-582
- hsa-mir-589
- hsa-mir-619
- hsa-mir-627
- hsa-mir-635
- hsa-mir-650
- hsa-mir-655
- hsa-mir-7-1
- hsa-mir-7-2
- hsa-mir-7-3
- hsa-mir-744
- hsa-mir-92a-1
- hsa-mir-92a-2
- hsa-mir-942
